GO0052845 inositol 5 diphosphate 1 2 3 4 6 pentakisphosphate diphosphatase activity
Homo sapiens, miEAA, miRWalk GO mature

microRNAs (5):
- hsa-let-7a-5p
- hsa-let-7f-5p
- hsa-miR-16-5p
- hsa-miR-30c-5p
- hsa-miR-766-3p
